Structure: pharynx vascular element
Species: Mus musculus
Database: Alliance of Genome Resources curated wild-type expression
Identifier: EMAPA:16709
Parent terms: is a alimentary system vascular element; part of pharynx
Aspect: anatomical structure

Genes expressed here (2):
- Plin3 (perilipin 3): (TS23, RNA in situ) PMID:21267068
- Sgk1 (serum/glucocorticoid regulated kinase 1): (TS15, RNA in situ) PMID:14613977
